abnormal ribosome biogenesis
Schizosaccharomyces pombe, PomBase single-locus phenotype annotations

A cell phenotype observed in the vegetative growth phase of the life cycle in which ribosome biogenesis is abnormal.

Identifier: FYPO:0005017
Synonyms: abnormal ribosome biogenesis during vegetative growth
Parent terms: is a abnormal cellular process during vegetative growth
Child terms with annotated genes: abnormal cytosolic ribosome small subunit assembly (1); abnormal mitochondrial ribosome assembly (1); abnormal cytosolic ribosomal large subunit assembly (3)

Genes whose perturbation gives this phenotype (2):
- ani1 (FKBP-type peptidyl-prolyl cis-trans isomerase): ani1delta (deletion, transcript expression level) PMID:36423630
- nat10 (rRNA/tRNA cytidine N-acetyltransferase): nat10-447 (amino_acid_mutation, Not assayed or wild type, Other) PMID:25402480

Further genes annotated to more specific terms (5):
mti2, snR107, cgr1, utp24, mamRNA
